Organism: Homo sapiens
Source: Rat Genome Database disease ontology annotations
Evidence codes: EXP inferred from experiment; IAGP association of genotype and phenotype

Genes annotated directly (2):
- CYP2C19 (cytochrome P450 family 2 subfamily C member 19): susceptibility, IAGP PMID:23936614
- SOD2 (superoxide dismutase 2): EXP from CTD PMID:23967348

Disease: multiple chemical sensitivity
A syndrome that is an adverse physical reaction to low levels of many common chemicals.
Identifier: DOID:4661
Synonyms: 20th century disease; chemical AIDS; idiopathic environmental illness; idiopathic environmental intolerance; multiple chemical sensitivities; multiple chemical sensitivity syndrome
Parent terms: is a syndrome; is a Environmental Illness
